# scarlet fever

Organism: Homo sapiens
Source: Harmonizome dataset DISEASES Text-mining Gene-Disease Association Evidence Scores
Set type: disease
Association: gene-disease associations from automated text-mining of biomedical literature
Measurement: association by text-mining

An upper respiratory tract disease described as an acute contagious disease caused by Group A bacteria of the genus Streptococcus (especially various strains of S. pyogenes) and characterized by inflammation of the nose, throat, and mouth, generalized toxemia, and a red rash. (Human Disease Ontology, DOID_8596)

Genes (37):
CDC42SE1, SPEG, TXLNG, KSR1, EDNRA, SLC30A2, FBXO42, HSF4, PPT2, SERPINB8, HOPX, CFP, GH2, PLCH2, MAD2L2, ISG20, FICD, WARS1, CRP, C5AR1, CA8, SERPIND1, EPHA4, ALB, TES,
GH1, IL7R, LAP3, SERPINB1, TPM1, CD59, C3, PER1, LCK, CD69, APOH, GBA1
